# GOMF_DIACYLGLYCEROL_LIPASE_ACTIVITY

Organism: Homo sapiens
Source: MSigDB 2026.2.Hs, GO molecular function

diacylglycerol lipase activity

Members (12):
- AADAC (arylacetamide deacetylase)
- ABHD11 (abhydrolase domain containing 11)
- ABHD2 (abhydrolase domain containing 2, acylglycerol lipase)
- DAGLA (diacylglycerol lipase alpha)
- DAGLB (diacylglycerol lipase beta)
- DDHD2 (DDHD domain containing 2)
- LIPA (lipase A, lysosomal acid type)
- LIPC (lipase C, hepatic type)
- LIPE (lipase E, hormone sensitive type)
- PLB1 (phospholipase B1)
- PNLIP (pancreatic lipase)
- PNLIPRP2 (pancreatic lipase related protein 2 (gene/pseudogene))

Exact source: GO:0120516
